Compounds and their targets, DGIdb
Organism: Homo sapiens

M-COPA: FGFR2 (JAX-CKB)
3HP-2827: FGFR2 (JAX-CKB)
PRN1109: FGFR2 (JAX-CKB)
KIN-3248: FGFR2 (JAX-CKB)
FGFR1/2/3 INHIBITOR TYRA-200: FGFR2 (JAX-CKB)
AZ6089: FGFR2 (JAX-CKB)
FGF RECEPTOR ANTAGONIST HGS1036: FGFR2 (JAX-CKB); FGFR1 (JAX-CKB)
S-49076: FGFR2 (JAX-CKB); FGFR3 (JAX-CKB)
FIIN-2: FGFR2 (JAX-CKB); FGFR3 (JAX-CKB)
ABSK061: FGFR2 (JAX-CKB); FGFR3 (JAX-CKB)
AZ8010: FGFR2 (JAX-CKB); FGFR3 (JAX-CKB); HRAS (JAX-CKB)
APRUTUMAB: FGFR2 (TTD)
BEMARITUZUMAB: FGFR2 (antibody, inhibitor; ChEMBL, GuideToPharmacology, JAX-CKB); FGF2 (TTD); FCGR3A (antibody; GuideToPharmacology)
PEMIGATINIB: FGFR2 (inhibitor; CIViC, ChEMBL, GuideToPharmacology, JAX-CKB, PharmGKB, TTD); FGFR3 (inhibitor; ChEMBL, GuideToPharmacology, JAX-CKB, TTD); FGFR1 (inhibitor; CIViC, ChEMBL, GuideToPharmacology, JAX-CKB, PharmGKB, TTD)
FPA144: FGFR2 (inhibitor; ChEMBL); FGF2 (TTD)
FGFR INHIBITOR DEBIO 1347: FGFR2 (inhibitor; ChEMBL); FGFR1 (inhibitor; ChEMBL); FGFR3 (inhibitor; ChEMBL)
RESIGRATINIB: FGFR2 (inhibitor; GuideToPharmacology)
LIRAFUGRATINIB: FGFR2 (inhibitor; GuideToPharmacology, JAX-CKB)
ALOFANIB: FGFR2 (modulator; GuideToPharmacology, JAX-CKB)
TYROSINE KINASE INHIBITOR SU5402: FGFR3 (CIViC)
R3MAB: FGFR3 (CIViC)
SSR128129E: FGFR3 (JAX-CKB)
FGFR3 INHIBITOR TYRA-300: FGFR3 (JAX-CKB)
FGFR INHIBITOR CPL304110: FGFR3 (JAX-CKB); FGFR2 (JAX-CKB); FGFR1 (JAX-CKB)
VOFATAMAB: FGFR3 (JAX-CKB, TTD)
Anti-FGFR3: FGFR3 (TTD)
TRAPIDIL: FGFR3 (TTD); CYP1A2 (DTC); PDGFRB (TTD)
DOVITINIB LACTATE: FGFR3 (TTD); PDGFRB (TTD)
RG-7444: FGFR3 (inhibitor; ChEMBL)
HMPL-453: FGFR3 (inhibitor; ChEMBL); FGFR2 (inhibitor; ChEMBL, JAX-CKB); FGFR1 (inhibitor; ChEMBL)
ASP5878: FGFR3 (inhibitor; GuideToPharmacology, JAX-CKB)
FGFR INHIBITOR ASP5878: FGFR4 (CIViC)
FGF-6: FGFR4 (NCI)
IONIS-FGFR4RX: FGFR4 (TTD)
FGFR4 ANTAGONIST INCB062079: FGFR4 (TTD)
FGF-19: FGFR4 (agonist; GuideToPharmacology)
FGF401: FGFR4 (inhibitor; ChEMBL)
COMPOUND A34 [PMID: 35635004]: FGFR4 (inhibitor; GuideToPharmacology)
IRPAGRATINIB: FGFR4 (inhibitor; GuideToPharmacology)
ROBLITINIB: FGFR4 (inhibitor; GuideToPharmacology)
